Cytoneme
Homo sapiens, Harmonizome dataset COMPARTMENTS Text-mining Protein Localization Evidence Scores 2025

A long, thin, polarized cell projection that contains actin and can extend for distances many times the diameter of the cell. Cytonemes represent extensions of cell cytoplasm and typically have a diameter of approximately 0.2um. (Gene Ontology, GO_0035230)

Link: http://amigo.geneontology.org/amigo/term/GO:0035230
Set type: cellular component
Association: protein-cellular component associations from automated text-mining of biomedical literature
Measurement: association by text-mining

Genes (690):
WNT8A SCUBE2 SHH BAIAP2 BOC CDON MYO10 NOTUM LGR4 GPC1 CDC42 RALA LGALS4 CHIC2 FSCN1 PORCN WNT3A SLCO1B1 FZD7 EGF FZD1 HHAT CTNNB1 PRICKLE2 WNT3
PRICKLE4 PTCH1 WLS FGF8 PRICKLE3 GAS1 LGR5 SMOX BAIAP2L1 PRICKLE1 CD4 WNT5A MSN SYT4 GJA1 VANGL2 MYH14 VASP WASL BIN1 LRP6 FGF10 DISP1 CD63 TNFAIP2
AMPH FN1 FGF4 RALGPS2 FGF3 HHIP FGF5 DVL1 FNBP1L FGF17 WNT11 LRP5 GAP43 MYO5A YKT6 FGF18 WNT1 CD81 CD8A FGF7 FGF6 FGF16 FGF9 FGF22 FGF20
CD2 GPC4 MYH10 WNT2B FLNA IHH RYK RAB5A EGFR EZR CCR5 WAS KCNJ12 TGFB1 HCST TSG101 ERVK3-1 MYO19 AKT1 RNF43 WNT7A CD9 GLI1 ERVW-1 AFM
TNNT1 VPS4A CD44 CXCR4 FZD2 CDH2 RAB11A CDH17 CTBP1 RSPO1 FZD8 RHOT1 EPS8 FNBP1 RHOA CTSG FLNB PTCH2 CFL2 ZNRF3 FLOT2 EXTL3 FZR1 RHOT2 IST1
VPS72 VAV1 RNF103-CHMP3 TMEM97 RAB4A GNLY FLNC TRAK2 GPC5 MYO7B FZD5 RAPH1 ITIH4 ICAM1 WNT6 ZP2 RDX FBF1 AXIN1 SRC DNM1 SRRT RHOF RASD2 RAB8A
EPN3 AXIN2 TTYH1 KLRF2 CHMP1B WNT4 WNT9B CHMP2A EPN2 TRAK1 TAMALIN PLEK2 FZD6 TP53 PLEK DIAPH3 CHRD SLC6A4 HSD17B10 HNF1A DNM2 IFNG PHC3 WNT5B WASF2
CHMP1A EXOC7 BMP4 PFN4 KIAA0586 PFN3 CCR1 PROM1 COPS2 GLIPR1L1 PRRG1 BST2 GLI2 CCL3 TLN1 MYC TNF H2BC21 RAB35 ARF6 FRZB CSNK1A1 CD59 KLRK1 ITGAX
IL1B MTOR S100A4 SYT1 DVL2 CD58 DKK1 KIF5B ERVV-1 CRIP3 CXCL12 PFN1 RSPO3 GLB1 FGF13 MAPRE3 UTRN CLINT1 ACAP2 RAB27A ERVMER34-1 DLL4 GLI3 IL6 ITGB8
CASP3 TRABD2A TLN2 EXT1 SCRIB SFRP2 LAMP1 ARRB2 TSPAN4 GRIK3 FAT4 SNCA PACSIN1 BTRC CX3CR1 CD80 PIK3CG CHMP4B MTSS1 PIK3CA IL10 SMCO4 TSPAN18 KLF5 TBX19
FZD10 TNFSF8 LEF1 CLSTN1 PIK3CB LTF DIAPH2 CD82 JUN DNAH8 ERVFRD-1 NKD1 PROC HRAS GSK3B ZAP70 CD86 ELANE PTPRC SULF1 SPINT2 OTX2 PDCD6IP ERV3-1 HSPG2
FASLG ZNF395 IL2 BMP2 SDCBP ITGAL BMP7 MTSS2 L1CAM FZD4 PMCH OLIG2 EXT2 BMPER GOLGA2 FZD9 PHGDH SYK SCUBE3 ARRDC1 EPHA1 DKK2 CD40LG VCL TLR2
CD209 CCL2 FLOT1 HSPA4 DLL1 GPC3 MYMK ANXA1 MPO ERP29 KIT SCIN GAPDH CXCL8 ZFHX2 CSF2 NT5E TNKS2 SELPLG DCHS1 CD226 TLR4 CHMP2B WNT9A SNAP91
KLRF1 SCUBE1 ZNF3 SUFU PANX1 GSN RALB INS BMP1 PTK7 ARPC5L BCR EFNB1 LYN GOLPH3 VANGL1 ELMO2 MMP9 PVR WNT7B DAAM1 DKK4 NOG DBN1 NDP
GLG1 SNX3 HAS2 IL1A EPB41 CD55 EXOC6 JAG1 EXOC3 OSR2 SELL ADORA3 DHH FCHO1 ARFIP1 VPS28 TFRC ADGRA2 SOX9 MS4A3 TRIM62 RABIF CD38 KCNA3 WNT10A
IL4 DNM1L NRAS CTSZ SMPD2 TNKS TMEM214 SHFL ICAM2 ILK IQGAP1 SNX9 PDGFRA EXOC8 EXOC1 ITGAM TMEM231 PRTN3 NCAN KIF7 KIF3A SH3GL2 ARF1 ITGB2 STAT3
RORA KIF5C CX3CL1 ABI1 KIR2DS2 MFGE8 AGO2 NKX6-2 NRP1 HLA-G GRIK1 IL17RD NECTIN2 KIF26B LRRC4B NANOG FCGR3B NLGN2 LIF CXCL10 SDC1 DSPP CD34 WNT16 CAV1
CXCR2 GPR161 OSR1 GOLPH3L MED12 MYOF LRRC4 CCL5 FYN ENG TXNL4B CXCL1 TJP1 RARRES1 NCR3 BNIP2 NOTCH2 EXOC2 WIPF1 PPP1R9B CD48 WIF1 CSF1 NKX2-2 SELENOP
HIF1A PLPPR2 PRKACG ANLN INSL6 CD40 PRKCA PRKACB NOTCH1 P3H1 FURIN CD207 CHAMP1 MTDH HLA-C KITLG NDST1 CLEC7A CD53 CELSR2 CD274 MYO5B NUMB TUBA4A KIF3B
GRIA3 AFDN HS3ST1 NEXN HAS3 ISL1 SOX2 VAMP3 ICAM3 CASP1 NGF IFT172 CTNS LRP2 MYO15A GDNF SCARB1 CHMP5 VCAM1 CAVIN3 ERBB2 CYBB TMOD4 TLR9 HGS
NUMBL NPC1 GRB2 MAPK3 IL13 ANXA5 DTD2 MICAL1 IL18 LCK CCND1 TCF7L2 PTEN SYTL1 SMPD3 PACSIN2 PAX6 DICER1 TRIM5 IFNA1 PKN2 TRIM9 EPHA7 ZFYVE9 FGFR1
NSD2 RHOD POU5F1 ZNF410 YWHAG DCSTAMP GJB2 VSTM5 WNT8B DHCR7 ERGIC2 LFNG CHMP6 WHRN CCL4 CD36 CALM3 ITK LOC124905743 RSU1 SIGLEC1 NTRK1 ZEB1 CD69 DOCK3
TTC27 HS2ST1 MIEF2 NFKB1 UNC119 PXDNL PXDN ZIC1 PADI4 MT1F PIK3C3 PIEZO1 CDK14 CXCR1 MAPK8 MYO5C AZU1 NCR2 HCK SCARB2 REG1A DROSHA PRNP PAX2 IL15
CD47 EXOC4 NODAL RTL10 CXCL9 ABL1 CALML4 YIPF2 CALML6 CALML3 LRIG1 CALML5 SPAST HRH3 DVL3 FASN DGKA TCF7 POU3F4 RBPJ SNAI1 THY1 RNASE13 PECAM1 PSMA7
INSR CD163 GGT5 MFN2 SAMHD1 SOST TMC6 GRIA4 PROM2 DOCK2 GJD3 SMAD6 PLS1 CDH5 TDP2 SNPH KLRD1 ZNF800 SEC22C IL3 IL33 GPC6 TOX4 TMEM167A SFRP4
MIURF MYO1B NR0B2 AREG STOML1 RPL23A CNTRL DKK3 DCC ATP7A DIABLO RAB5B MMP2 IL36G CR2 MARCKSL1 NCK1 CYCS KDR SELE ARL13B CAVIN1 BMPR1B SMAD4 MFN1
SPRED1 APOL1 GYPC EFNB2 EOGT RNASE3 PAX7 KRT12 CD276 CASR ATP9A YWHAZ DRD2 APOBEC3G MGMT WNT10B MICALL2 CTTN IFT88 UNC45B RPL9 APLN KREMEN1 C1R OMA1
LNX1 POTEF FCGR1A BCL2 LCN2 KREMEN2 PARD3 CASP8 USP34 P2RY6 WDR62 FOXA2 PLCD1 IGDCC3 SGPL1
